Gene list: rhombomere 5 development
Species: Danio rerio
Database: FishEnrichr library Phenotype GeneRIF Predicted zscore
Set type: genes predicted for the term from their co-expression with genes already linked to it

Genes (97):
otx2a, kri1, nog1, nkx2.7, dpy30, hspb1, sfrp1a, slc4a2a, gar1, greb1, hoxb1a, foxi1, her2, rad51, hoxd4a, wnt5b, wls, fgf24, gata2a, apela, fezf2, arf1, hes3, msgn1, her1,
nog2, rps19, cers2b, sae1, meox1, alcamb, wnt3a, cdkn1ca, crabp2b, efnb2b, yap1, sox32, her8a, bms1, lama1, vangl2, cyp2aa9, plod1a, myf5, foxa2, dlx3b, smo, dld, lft1, pes1,
znfl1, mespba, dla, cxcl12b, ybx1, prickle1a, fzd7a, cdx1a, gpc4, wnt8a, ewsr1a, chrd, foxc1a, nucleolin, ripply1, ccndx, nop10, jun, tbx16l, lft2, selenoh, cdx4, dkk1b, serpinh1b, fgf8a,
cdh2, snai1b, qkia, nkx1-2a, sox2, metap2b, neurog1, ism1, hes6, fbl, rax, nom1, bmp2b, fgf3, ptmab, olig4, nrarpa, sec31a, lamb1a, irx7, igf2bp1, gsc
